# PD226533

Organism: Homo sapiens
Source: Probes & Drugs

Targets (12):
- MEN1 (menin 1): biochemical pActivity 5.05
- HTT (huntingtin): biochemical pActivity 4.6
- PTPN11 (protein tyrosine phosphatase non-receptor type 11): biochemical pActivity 5.1
- LMNA (lamin A/C): biochemical pActivity 4.45
- FFP: biochemical pActivity 4.95
- ALDH1A1 (aldehyde dehydrogenase 1 family member A1): biochemical pActivity 4.5
- GAA (alpha glucosidase): biochemical pActivity 4.45
- KMT2A (lysine methyltransferase 2A): biochemical pActivity 5.05
- MAPT (microtubule associated protein tau): biochemical pActivity 5.1
- POLB (DNA polymerase beta): biochemical pActivity 4.2
- SCARB1 (scavenger receptor class B member 1): biochemical pActivity 5.6; cellular pActivity 4.79
- L3MBTL1 (L3MBTL histone methyl-lysine binding protein 1): biochemical pActivity 4.5
